Gene set: PMC5985982-FEB4-8-897-s001.xlsx-up-Symbol
Species: Homo sapiens
Database: Enrichr library Rummagene signatures
Study: PMC5985982
Set type: gene sets mined from supplementary tables of open-access papers
Resource: https://rummagene.com/

Labelled up (575):
AATF, ABCA7, ABCC5, ABCG1, ABHD4, ABTB1, ACOX1, ACP6, ACSL1, ACTN4, ADAM19, ADAM8, ADAR, ADCY4, ADGRG3, ADM, AGT, AGTRAP, AKAP13, ALDOA, ALOX5, ALOX5AP, ALPL, ANPEP, ANXA11,
ANXA3, AOAH, APBB1IP, APLP2, AQP9, ARAF, ARHGAP19, ARHGAP9, ARHGEF11, ARID3A, ARRB2, ASF1B, ASGR2, ATG7, ATG9A, ATP6V0A1, ATP6V0B, ATP6V0D1, B4GALT5, BABAM2, BAIAP3, BASP1, BCKDK, BCL2L12, BCL6,
BMX, BRI3, BRMS1, BST1, C1R, C1RL, C5AR1, CA4, CADPS2, CALCOCO1, CAMKK2, CANT1, CAP1, CAPG, CASP9, CCR1, CD14, CD163, CD2BP2, CD300LB, CD53, CD55, CDA, CDH2, CEACAM3,
CEACAM4, CEBPB, CEBPD, CEMIP2, CFLAR, CHMP2A, CHRNA10, CHSY1, CIDEB, CITED4, CKAP4, CKLF, CLEC4D, CLEC4E, CLEC5A, CMTM2, CNN2, CNOT3, CNTNAP3, CNTNAP3B, CNTNAP3C, COP1, CPD, CPNE2, CR1,
CR1L, CRISPLD2, CRTC2, CSF3R, CSTA, CTDP1, CTSD, CXCL1, CXCL16, CXCL2, CXCL3, CYBC1, CYP1B1, CYP27A1, CYP4F3, DAPK2, DBN1, DDAH2, DDIT3, DEAF1, DEDD2, DEGS1, DENND3, DGAT1, DGAT2,
DGCR2, DHX34, DNAAF11, DNAJB1, DNAJB5, DNAJC5, DNM2, DNTTIP1, DOCK5, DPEP3, DYSF, ECE1, ECHDC3, ELL, ENTPD1, EPHB1, EPHB4, EPOR, ERF, ETS2, EVI2B, EXTL3, F5, FAM53C, FBXL20,
FBXO33, FCGR2A, FCGR2B, FCGR2C, FCGRT, FCHO1, FCHO2, FES, FGD3, FKBP5, FLII, FLOT1, FLOT2, FOSL2, FPR1, FRAT1, FRAT2, FURIN, G0S2, G6PD, GAA, GAB2, GAB4, GABARAPL1, GABARAPL3,
GALNS, GDI1, GDPD3, GLT1D1, GMIP, GNAI2, GNB2, GPR160, GPR27, GPSM3, GPX3, GRB2, GRIPAP1, GRK6, GRN, HAL, HCK, HCLS1, HECW2, HEY1, HMGB2, HOMER3, HS1BP3, HSPBAP1, HTATIP2,
HTRA2, IFITM2, IFITM3, IFNAR1, IFNGR1, IFNGR2, IFRD1, IL18RAP, IL1R1, IL1R2, IL1RN, IL4R, IMPDH1, INPP5A, INPP5D, IQSEC1, IRAG1, IRAK3, IRS2, ITGAM, ITPK1, ITPKC, JAML, JDP2, JPT1,
KCNJ15, KCNJ9, KCTD2, KIAA0040, KIAA0232, KIAA0319, KIAA0319L, KISS1R, KLF7, KLHL2, KLHL8, KREMEN1, LAMP2, LAPTM5, LAT2, LBR, LCOR, LCP1, LILRA1, LILRA2, LILRA3, LILRA4, LILRA5, LILRA6, LILRB1,
LILRB2, LILRB5, LIMD2, LIMK2, LIN7A, LITAF, LMAN2, LMNB1, LRG1, LRP10, LRPAP1, LRRC25, LSP1, LTB4R, LTBR, LY96, MACROH2A1, MAK, MANSC1, MAP2K4, MAP3K11, MAP3K3, MAP4K4, MAPK13, MAPK3,
MAPKAPK2, MARK2, MAST3, MBD6, MCTP2, MEFV, METRNL, MGAM, MKNK2, MLF2, MME, MMP25, MMP9, MSRA, MSRB2, MTMR3, MTX1, MVP, MX1, MX2, MXD1, MXD3, MYBPC3, MYBPH, MYD88,
MYO1F, MYO9B, NADK, NADSYN1, NARF, NBEAL2, NCF4, NDEL1, NDST1, NDUFB3, NFIL3, NFKBIA, NFYC, NINJ1, NIT1, NOTCH1, NQO2, NR1H2, NRBP1, NRDC, NRG1, NSFL1C, NSMAF, NTNG2, NUP98,
OGFRL1, OPLAH, OS9, OSBPL2, OSCAR, OTUD5, OTX1, PACSIN2, PADI2, PADI4, PAK1, PAK2, PANX2, PAQR6, PARD6A, PARVG, PDLIM7, PEF1, PELI1, PELI2, PFKFB3, PFKFB4, PGLYRP1, PHACTR1, PHC2,
PHF12, PHF21A, PHKA2, PIK3CD, PILRB, PITPNA, PLAUR, PLEKHM1, PLK3, PLP2, PLPPR2, PMF1, PMF1-BGLAP, POR, PPM1F, PPM1H, PPP1R10, PPP1R14B, PPP1R15A, PPP1R3B, PPP2R2A, PPP2R3A, PPP3CA, PPP4C, PPP4R1,
PRAM1, PREX1, PRKAB1, PRKCD, PRKCZ, PRKD2, PRKDC, PROK2, PSD4, PSTPIP1, PTAFR, PTK2B, PTPN6, PXK, PXN, PYCARD, QPCT, QTGAL, RAB20, RAB24, RAB3D, RAB43, RAC2, RAE1, RAF1,
RALB, RALBP1, RAPGEFL1, RASGRP4, RASSF2, RASSF3, RBP7, RCN3, REPS2, RERE, RGL2, RGS14, RGS19, RHOG, RHOT1, RIN3, RIPK3, RNASE6, RNF122, RNF130, RNF24, ROPN1L, RPS6KA1, RRAGD, RTN3,
RXRA, S100A11, S100A6, SAP30, SCRG1, SCYL1, SELL, SEMA4B, SERPINA1, SFXN5, SH3BGR, SH3BP5L, SHKBP1, SIGLEC14, SIGLEC5, SIPA1, SIPA1L1, SIPA1L2, SIRT7, SLA, SLC11A1, SLC12A6, SLC12A9, SLC15A3, SLC19A1,
SLC22A1, SLC22A4, SLC26A8, SLC2A14, SLC2A3, SLC37A3, SLC43A2, SLC45A4, SLC49A4, SLC6A6, SLC9A1, SLC9A8, SMG5, SMG7, SNX11, SNX27, SOCS3, SOD2, SP1, SPI1, SQOR, SRPK1, SSH2, SSH3, ST3GAL2,
ST3GAL4, ST6GALNAC2, STARD10, STARD3, STAT3, STAT5B, STAT6, STEAP4, STK40, STXBP2, STYXL1, SULT1A1, SULT1A2, SULT1A3, SULT1A4, SULT1B1, SUPT4H1, SVIL, SYF2, SYK, SYTL3, TACC3, TALDO1, TBC1D14, TBC1D2,
TBKBP1, TBL1X, TBL1Y, TCIRG1, TFE3, TFEB, TGFA, TGM3, THBD, TIMM17B, TKT, TLE3, TLR2, TLR4, TLR8, TMEM121B, TMEM127, TMEM71, TMEM88, TNFRSF10A, TNFRSF10B, TNFRSF10C, TNFRSF10D, TNFRSF1A, TNFRSF1B,
TNFSF13B, TNIP1, TNIP2, TNNI2, TOM1, TOP3A, TPCN2, TPD52L2, TPM3, TREM1, TREML2, TRIB1, TRIM25, TSEN34, TTLL4, TTN, TUFT1, TUT7, TXNIP, TXNRD1, TYROBP, UBAP1, UBN1, UBTD1, ULK1,
UNC119, UNC13D, USP10, USP3, VAPA, VAV1, VAV3, VPS37B, WAS, WDFY3, XPO6, YIPF1, YIPF3, ZDHHC18, ZDHHC5, ZFAND2B, ZFAND3, ZFPL1, ZNF281, ZNF341, ZNF438, ZNF467, ZNF516, ZNF646, ZNFX1
